Organism: Candida tropicalis MYA-3404
Source: Gene Ontology annotations
Aspect: molecular function
Evidence codes: IEA electronic annotation

Genes annotated directly (1):
- CTRG_05758 (uncharacterized protein): enables, IEA

Further genes annotated to more specific terms (45):
ACC1 ADE1 ADE12 ADE5,7 ADE6 ARG1 ASN1 CDC34 CTRG_00037 CTRG_00209 CTRG_01244 CTRG_01591 CTRG_01846 CTRG_02458 CTRG_02759 CTRG_02993 CTRG_03100 CTRG_03549 CTRG_03939 CTRG_04609 CTRG_04807 CTRG_04865 CTRG_04984 CTRG_04986 CTRG_05270
CTRG_05783 CTRG_05853 CTRG_05912 CTRG_06074 CTRG_06192 DUR1,2 GCS1 GLN1 GSH2 GUA1 MIS11 NPT1 PAN6 PEX4 PYC2 RAD6 UBC15 UBC4 UBC8 URA7

GO term: ligase activity, forming carbon-nitrogen bonds
Catalysis of the joining of two molecules, or two groups within a single molecule, via a carbon-nitrogen bond, with the concomitant hydrolysis of the diphosphate bond in ATP or a similar triphosphate.
Identifier: GO:0016879
Parent terms: is a ligase activity
Child terms with annotated genes: CTP synthase activity (1); adenylosuccinate synthase activity (1); argininosuccinate synthase activity (1); biotin carboxylase activity (3); biotin--[biotin carboxyl-carrier protein] ligase activity (1); formate-tetrahydrofolate ligase activity (1); nicotinate phosphoribosyltransferase activity (1); phosphoribosylamine-glycine ligase activity (1); urea carboxylase activity (1); acid-ammonia (or amide) ligase activity (1); acid-amino acid ligase activity (21); cyclo-ligase activity (3); carbon-nitrogen ligase activity, with glutamine as amido-N-donor (12)
